Organism: Gallus gallus
Source: Gene Ontology annotations
Aspect: biological process
Evidence codes: IEA electronic annotation

Genes annotated directly (1):
- NOTCH1 (notch 1): involved in, IEA

Further genes annotated to more specific terms (1):
S1PR1

GO term: growth involved in heart morphogenesis
Developmental growth that contributes to the shaping of the heart.
Identifier: GO:0003241
Parent terms: is a developmental growth involved in morphogenesis; part of heart morphogenesis; part of heart growth
Child terms with annotated genes: cardiac muscle tissue growth involved in heart morphogenesis (1)
